# GTP metabolic process

Organism: Xenopus laevis
Source: Gene Ontology annotations
Aspect: biological process
Evidence codes: IEA electronic annotation; ISS sequence or structural similarity

The chemical reactions and pathways involving GTP, guanosine triphosphate.

Genes annotated directly (3):
- gnai3.S (G protein subunit alpha i3 S homeolog): acts upstream of or within, ISS
- gtpbp1.S (GTP binding protein 1 S homeolog): acts upstream of or within, ISS
- ran.L (RAN, member RAS oncogene family L homeolog): acts upstream of or within, ISS

Genes annotated directly: acts upstream of or within, IEA (4):
ak3.L, ak3.S, ak4.L, ak4.S

Further genes annotated to more specific terms (12):
- nme2.L (NME/NM23 nucleoside diphosphate kinase 2 L homeolog)
- nme2.S (NME/NM23 nucleoside diphosphate kinase 2 S homeolog)
- nme3.L (NME/NM23 nucleoside diphosphate kinase 3 L homeolog)
- nme3.S (NME/NM23 nucleoside diphosphate kinase 3 S homeolog)
- nme4.L (NME/NM23 nucleoside diphosphate kinase 4 L homeolog)
- nme4.S (NME/NM23 nucleoside diphosphate kinase 4 S homeolog)
- nme5.L (NME/NM23 family member 5 L homeolog)
- nme6.L (NME/NM23 nucleoside diphosphate kinase 6 L homeolog)
- nme6.S (NME/NM23 nucleoside diphosphate kinase 6 S homeolog)
- nme7.L (NME/NM23 family member 7 L homeolog)
- nme7.S (NME/NM23 family member 7 S homeolog)
- nme9.L (NME/NM23 family member 9 L homeolog)

Identifier: GO:0046039
Synonyms: GTP metabolism
Parent terms: is a nucleoside triphosphate metabolic process; is a purine ribonucleotide metabolic process; is a purine ribonucleoside triphosphate metabolic process
Child terms with annotated genes: GTP biosynthetic process (12)
